peroxisomal acyl-CoA oxidase deficiency
Saccharomyces cerevisiae S288C, Alliance of Genome Resources disease annotations

A peroxisomal disease that is characterized by hypotonia and seizures in the neonatal period and neurological regression in early infancy that has material basis in homozygous mutation in the ACOX1 gene on chromosome 17q25.1.

Identifier: DOID:0050797
Synonyms: ACYL-COA OXIDASE DEFICIENCY; peroxisomal acyl-coenzyme A oxidase; pseudoneonatal adrenoleukodystrophy; straight-chain ACYL-COA oxidase deficiency
Parent terms: is a autosomal recessive disease; is a adrenoleukodystrophy; is a lipid metabolism disorder; is a peroxisomal disease
Evidence codes: IEA electronic annotation

Associated genes (1):
- POX1 (acyl-CoA oxidase): implicated via orthology, IEA based on ACOX1 (Hsa), Acox1 (Mmu)
